Gene list: PMC9379982-mmc2.xlsx-Down-regulated genes-Gene Symbol
Species: Homo sapiens
Database: Enrichr library Rummagene signatures
Study: PMC9379982
Set type: gene sets mined from supplementary tables of open-access papers
Resource: https://rummagene.com/

Labelled down (1808):
AAMP, AARS1, ABCD4, ABHD14B, ABITRAM, ABL1, ABRAXAS1, ABTB1, ACACA, ACACB, ACAD10, ACADS, ACAP1, ACBD6, ACE, ACER3, ACIN1, ACOX2, ACSS3, ACYP1, ADAMTS1, ADAMTSL1, ADAMTSL4, ADCY3, ADCY7,
ADD3, ADGRL2, ADIPOR2, ADNP, ADRA2A, AGAP1, AGO1, AGO4, AGPAT4, AGTRAP, AHNAK, AHNAK2, AHR, AHRR, AIP, AKNA, AKR7A2, AKR7A3, AKR7L, AKT1S1, AKT2, ALDH1A3, ALDH3A2, ALDH3B1, ALDH6A1,
ALDH7A1, ALDH9A1, ALKBH2, ALKBH3, ALKBH8, ALMS1, AMBRA1, AMOT, AMPH, AMZ2, ANAPC11, ANAPC16, ANAPC4, ANGEL2, ANKFY1, ANKRD28, ANKRD35, ANP32B, ANXA11, ANXA7, AP2B1, AP4M1, AP5S1, APBA2, APBB1IP,
APBB3, APCDD1, APEX1, APH1A, APOBEC3B, APOBEC3D, APOBEC3F, APOBEC3G, APOBEC3H, APOC1, APOL1, APOL2, APOL3, APOL4, APOLD1, APPL1, APPL2, AQP1, ARAP1, ARF5, ARFGAP2, ARHGAP10, ARHGAP17, ARHGAP21, ARHGAP29,
ARHGAP35, ARHGAP42, ARHGAP6, ARHGEF2, ARHGEF40, ARHGEF6, ARID3B, ARID5A, ARL2, ARL9, ARMC9, ARMCX1, ARMCX5, ARMH3, ARPIN, ARRB2, ARRDC2, ASCC1, ASH2L, ASL, ASXL2, ATF1, ATF5, ATF7, ATG2B,
ATG3, ATG9A, ATOH8, ATP23, ATP5MC2, ATP6V1E2, ATXN1L, ATXN3, ATXN7L1, AUTS2, AVIL, B3GALT9, B3GNT8, B9D1, B9D2, BAALC, BABAM2, BACE2, BAIAP2, BANF1, BASP1, BAZ2B, BCAT2, BCKDHB, BCL9L,
BDKRB2, BEND6, BEST1, BICRAL, BLMH, BLOC1S1, BLVRB, BMERB1, BMI1, BNC1, BNC2, BOD1L1, BOLA1, BRD10, BRD3OS, BRD7, BRD8, BROX, BTBD2, BTBD8, BTG1, BUD13, C1QTNF6, C2CD5, CA12,
CA5B, CABCOCO1, CACHD1, CACNA1A, CALHM2, CAMSAP2, CAPG, CARD10, CARD6, CARD9, CARHSP1, CASC3, CASP6, CASP7, CASP8, CAST, CAVIN2, CAVIN3, CBFA2T2, CBR3, CBX8, CC2D2A, CCAR1, CCBE1, CCDC12,
CCDC121, CCDC152, CCDC188, CCDC28A, CCDC28B, CCDC59, CCDC71, CCDC74A, CCDC74B, CCDC97, CCL28, CCNI, CCR7, CD109, CD248, CD40, CD44, CD72, CDC14B, CDC14C, CDC23, CDC25B, CDC42EP4, CDC50B, CDH18,
CDHR3, CDIN1, CDK11A, CDK11B, CDK19, CDK4, CDKAL1, CDKN1B, CDKN1C, CDKN2C, CEACAM21, CELF2, CENPP, CEP162, CEP164, CEP41, CEP44, CEP57, CEP68, CEP83, CEP89, CEP95, CFAP20DC, CFDP1, CH25H,
CHCHD5, CHI3L1, CHKA, CHP1, CHRD, CHRDL1, CHST10, CHST14, CHTOP, CIAO2A, CIC, CISH, CIZ1, CLBA1, CLCN3, CLCN6, CLDN24, CLEC3B, CLGN, CLIC6, CLIP3, CLNS1A, CMC1, CNBP, CNKSR3,
CNNM3, CNOT1, CNOT12, CNOT6L, CNOT8, CNPPD1, CNRIP1, CNTLN, CNTRL, COA3, COA8, COASY, COG4, COG8, COL11A1, COL14A1, COL6A3, COMMD3-BMI1, COMMD9, COPG2, COPZ1, COQ5, COQ7, COQ8A, COQ8B,
CORO2B, COX15, CPNE1, CPNE2, CPNE8, CPXM2, CRACR2A, CRAT, CREB1, CREB3L4, CREB5, CREBBP, CRIP2, CRIPT, CRLF1, CRNKL1, CROCC, CRYAB, CSTF2T, CSTPP1, CTBP1, CTBP2, CTDNEP1, CTDSP1, CTDSP2,
CTDSPL2, CTH, CTSC, CTSL, CTSV, CUL4A, CUTC, CWC22, CWC27, CXCL12, CXXC5, CYB561, CYB5R4, CYBA, CYGB, CYP1B1, CYP2S1, CYREN, CYTH1, CYTH2, CZIB, DAB1, DALRD3, DAZAP2, DBP,
DCAF11, DCAKD, DCHS1, DCLRE1A, DCLRE1C, DCP1A, DCP1B, DCPS, DCTN2, DCTN3, DDI2, DDX27, DDX46, DDX50, DECR1, DEDD, DELE1, DENND2A, DENND4C, DERA, DES, DFFB, DGCR6, DGCR6L, DGLUCY,
DHRS4, DHRS4L1, DHRS4L2, DHTKD1, DHX8, DIO2, DIP2B, DIS3L, DLG3, DLG5, DLST, DMAC2, DMAP1, DNAJA4, DNAJB2, DNAJC14, DNAJC15, DNAJC7, DNALI1, DNM1, DNMT3A, DNPEP, DNTTIP1, DOCK3, DOK5,
DPF2, DPH1, DPH5, DPH6, DPM3, DPT, DPYSL2, DRC8, DRC9, DRG2, DSEL, DSG2, DSTYK, DUSP16, DVL2, DYNC2H1, DZIP3, EAPP, EBAG9, EBF1, EBF3, ECHDC3, ECM1, ECPAS, ECSIT,
EEF1A1, EEF1A1P5, EEIG1, EEIG2, EEPD1, EFCAB7, EFHC1, EFNA5, EFNB3, EHMT1, EIF2A, EIF2AK4, EIF2B1, EIF2B2, EIF2B4, EIF2D, EIF3D, EIF3G, EIF3K, EIF4A3, EIF4E2, EIF4H, ELF2, ELFN1, ELFN2,
ELK4, ELN, ELOVL2, ELP1, ELP4, EMB, EMC4, EMILIN2, EML1, EML3, EMP2, ENKD1, ENPP2, ENPP4, ENSA, EP300, EPB41L3, EPC1, EPC2, EPHB3, EPHX1, EPS15L1, ERAP1, ERBIN, ERC1,
ERCC1, ERFE, ERI3, ERP29, ESD, ETAA1, ETV3, EXOC1, EXOC3, EXOSC7, EYA1, EYA2, EYA4, EZH1, FADS1, FADS2, FAF1, FAHD2A, FAHD2B, FAIM2, FAM161A, FAM204A, FAM20A, FAM20C, FAM217B,
FAM227A, FAM241A, FAM53B, FAM53C, FAM76A, FANCE, FANCL, FARS2, FBL, FBXL14, FBXO17, FBXO3, FBXW9, FCHO2, FEM1C, FES, FGGY, FLRT2, FMNL1, FMR1, FNBP1, FNIP1, FOSL2, FOXF2, FOXJ2,
FOXP2, FOXQ1, FPGS, FSBP, FTO, FUNDC2, FUZ, FYN, G0S2, G6PD, GABPA, GABPB2, GAL3ST4, GALK1, GALK2, GALM, GALNT14, GANAB, GAREM2, GAS7, GATAD2B, GATB, GCDH, GCFC2, GCLC,
GDAP1, GDPD3, GFPT2, GGA2, GHDC, GKAP1, GLB1L, GLDN, GLE1, GLG1, GLI1, GLI3, GLIPR2, GLIS1, GLUD1, GLUD2, GLUL, GMDS, GNAI1, GNE, GNG2, GPAM, GPATCH1, GPATCH3, GPATCH8,
GPCPD1, GPHN, GPKOW, GPN1, GPR162, GPR4, GPR68, GRAMD1B, GREM2, GRHL1, GRIN2D, GRTP1, GSDMD, GSTM1, GSTM4, GSTM5, GSTZ1, GTF2A1, GTF3C1, GTF3C3, GTF3C4, GUSB, GYPA, GYPB, GYPE,
H1-0, H1-10, H3-3A, H3-5, HAAO, HABP4, HACL2, HADH, HAND2, HAS1, HAUS1, HAUS4, HCFC1R1, HCLS1, HDAC4, HDAC6, HDAC7, HDDC3, HDGFL2, HEATR6, HECTD1, HECTD3, HELB, HELQ, HENMT1,
HEPH, HHIPL1, HIC2, HIGD2A, HIGD2B, HIP1, HMCES, HMGCL, HMGN3, HMOX1, HNRNPA1, HNRNPA1L2, HNRNPA1L3, HNRNPF, HNRNPH2, HNRNPM, HNRNPUL1, HNRNPUL2, HOMEZ, HOXA5, HOXA6, HOXA7, HOXB13, HOXB2, HOXD10,
HOXD11, HOXD13, HOXD9, HPS4, HR, HS3ST3B1, HS6ST1, HSCB, HSD17B11, HSD3B7, HSPA12A, HSPBAP1, HSPBP1, HTRA3, HTT, IBA57, ICA1L, ICE1, ICE2, IDH3B, IFI35, IFT122, IFT172, IFT22, IFT38,
IFT52, IFT57, IFT74, IFT80, IFT88, IFTAP, IHO1, IK, IKZF4, IL15, IL17RC, IL7, IMPDH2, INPP5B, INSIG1, INTS10, INTS14, INTS3, INTS4, INTS7, INTS8, INTS9, INVS, IP6K1, IRAK1BP1,
IRAK3, IRAK4, IRF2, IRF6, IRX5, ISL1, ISL2, ISLR, ISOC1, ISY1, ISY1-RAB43, ISYNA1, ITPK1, ITSN2, JAK1, JAK2, JMJD7-PLA2G4B, JOSD1, JRK, KAT14, KAT5, KAT6A, KAT6B, KAT7, KAT8,
KATNA1, KATNIP, KAZN, KCND1, KCNS1, KCTD12, KCTD18, KCTD3, KDM1A, KDM1B, KDM2A, KDM3B, KEAP1, KHNYN, KIAA0930, KIDINS220, KIF26A, KIF3B, KIF5A, KIFAP3, KITLG, KLF11, KLF12, KLF13, KLF3,
KLHDC8B, KLHL12, KLHL13, KMT2A, KMT5B, KNOP1, KRR1, LAGE3, LAMA5, LARP7, LBR, LDAH, LDB2, LDLR, LEAP2, LGALS1, LGALS3, LIAS, LIFR, LIMD2, LIN7A, LIX1L, LLGL1, LMLN, LMNA,
LONRF1, LOXL3, LPIN1, LRIG3, LRRC20, LRRC46, LRRC49, LRRC58, LRRC75A, LRRCC1, LRRK1, LRTOMT, LSM14B, LSM6, LSS, LTBP4, LTC4S, LYRM1, LYRM2, LYRM7, MAB21L1, MACROH2A2, MAEA, MAML1, MAML2,
MAMSTR, MAP10, MAP1A, MAP2K5, MAP3K4, MAP4K4, MAP7D3, MAPDA, MAPK14, MAPK3, MAPKAP1, MAPKAPK3, MAPRE2, MARCHF7, MARF1, MARK3, MAT2B, MATN2, MAVS, MBNL3, MBTD1, MCM9, MCUB, MDFIC, MDGA1,
MDK, ME3, MEAF6, MED1, MED12, MED13L, MED16, MED20, MED25, MED29, MEIS2, MEOX2, METAP1D, METAP2, METRNL, METTL13, METTL15, METTL15P1, METTL27, METTL4, MGA, MGMT, MGST1, MIA3, MID1,
MID1IP1, MIDEAS, MKNK2, MKS1, MLKL, MLLT1, MLLT10, MLLT6, MMAB, MMP19, MMS19, MN1, MNDA, MOB3A, MOCS1, MON1B, MORN2, MPZ, MRFAP1, MRFAP1L1, MROH6, MRPL10, MRPL11, MRPL2, MRPL21,
MRPL45, MRPL48, MRPL51, MRPL54, MRPL9, MRPS15, MRPS18A, MRPS27, MRPS30, MRPS31, MRPS33, MRRF, MRTFB, MSC, MSL1, MSX2, MT-CO1, MT-CO3, MT-ND1, MTHFR, MTHFSD, MTIF2, MTMR11, MTMR14, MTMR4,
MTO1, MTREX, MTUS1, MVK, MVP, MXRA8, MYBPH, MYCBP2, MYG1, MYLIP, MYO9A, MZT2A, MZT2B, N4BP2, N4BP2L1, NAAA, NAALADL1, NACA, NACAD, NAGA, NAIF1, NAP1L1, NAPRT, NCALD, NCAM2,
NCBP3, NCOA5, NCOA6, NDUFA10, NDUFA9, NDUFAF3, NDUFB10, NDUFB9, NDUFS3, NDUFV1, NEFH, NEFL, NEK1, NEK11, NEK3, NEK4, NEK9, NELFA, NEMP2, NEO1, NFATC3, NFATC4, NFE2, NFIA, NFIB,
NFIC, NFIX, NFKB1, NFX1, NFYC, NHLRC4, NHS, NHSL1, NHSL3, NIBAN1, NIN, NIPBL, NIT1, NKAP, NKAPL, NLE1, NMI, NMT1, NNT, NOB1, NOL8, NOSIP, NPHP1, NPM1, NPR3,
NPRL2, NPRL3, NPTX1, NPTXR, NQO1, NQO2, NR0B1, NR1H3, NR2C2, NR3C1, NRBP1, NRDC, NRDE2, NRN1, NRP1, NRSN2, NSA2, NSD1, NSL1, NSMAF, NSMCE1, NSMCE2, NT5C3A, NTAQ1, NTHL1,
NTN1, NTNG1, NUBP1, NUDT21, NUDT6, NUMA1, NUMBL, NUP133, NUP37, NUP54, NXN, NXT2, OAF, OARD1, OBSCN, OGA, OGG1, OLFM1, OLFML2A, OLFML3, OMD, OPLAH, ORC2, OSBPL5, OSBPL7,
OSER1, P2RX7, PABPC1, PABPC3, PAF1, PAIP1, PALM, PAN2, PAQR8, PARN, PARP1, PARP10, PARP11, PARP16, PARP4, PATZ1, PAX3, PBRM1, PBX1, PBX3, PCBP2, PCBP3, PCDH18, PCDHGA11, PCDHGA12,
PCDHGA6, PCDHGB7, PCF11, PCGF1, PCID2, PCIF1, PCM1, PCMTD2, PCNT, PCNX2, PCOLCE2, PCSK9, PDCD7, PDE4B, PDE4D, PDGFRA, PDIK1L, PDPR, PDS5A, PDZRN3, PEAR1, PEMT, PEX12, PEX16, PFDN4,
PGAP2, PGAP3, PGD, PGF, PHACTR1, PHB2, PHC1, PHF11, PHF14, PHF2, PHF20L1, PHF3, PHF7, PHF8, PHGDH, PHIP, PHKA2, PHYH, PHYKPL, PI4KA, PIAS4, PID1, PIGC, PIGQ, PIK3R4,
PIKFYVE, PIM3, PIN4, PIP4P2, PIP5KL1, PITX2, PKDCC, PKN2, PLA2G4B, PLAC8, PLCD1, PLCL2, PLD2, PLEKHA4, PLEKHF1, PLEKHG1, PLEKHG4, PLPBP, PLPP1, PLPP3, PLXNA2, PMF1, PMF1-BGLAP, PNMA1, PNMA8B,
PNPLA3, POLDIP3, POLG2, POLR1D, POLR2A, POLR2G, POLR2I, POPDC3, POR, POSTN, POT1, PPARD, PPID, PPIE, PPIG, PPIL3, PPIP5K1, PPM1N, PPP1R37, PPP1R7, PPP2R5A, PPP2R5C, PPP2R5D, PPP3CB, PPP4R3A,
PPP4R3B, PPP5C, PPT1, PPTC7, PPWD1, PQBP1, PRDM5, PREX1, PRKAR2B, PRKCSH, PROSER1, PRPF19, PRPF38A, PRPF6, PRPS2, PRR13, PRR14, PRR16, PRRT2, PRRX1, PRRX2, PRSS1, PRSS2, PRSS3, PRSS3P2,
PRX, PRXL2C, PSIP1, PSME1, PSME3IP1, PSMF1, PSMG2, PTEN, PTGFR, PTGR1, PTGR3, PTGS1, PTPA, PTPN18, PTPRA, PTPRG, PTPRN, PTPRQ, PTPRS, PUS7L, PWWP3A, PXK, PYCARD, PYGB, PYGL,
PYGO2, PYHIN1, QARS1, QRSL1, QTRT1, R3HCC1, R3HDM2, RAB11B, RAB13, RAB27B, RAB30, RAB34, RAB36, RAB38, RAB39B, RAB3IL1, RAB40C, RAB8B, RAC2, RACK1, RAD17, RAD51C, RAD52, RADIL, RAET1E,
RAET1G, RAET1L, RALB, RALGAPA2, RALGPS2, RANBP10, RAP2B, RAPGEF1, RAPGEF6, RARA, RARG, RASD1, RASL10B, RASL12, RBL2, RBM3, RBM33, RBM39, RBM48, RBMX2, RBSN, RCAN2, RCBTB1, RCC1, RCOR2,
RECQL5, RELN, RETREG2, RFFL, RFX2, RFXANK, RFXAP, RGMA, RGS12, RGS14, RHOBTB2, RHOU, RIN1, RINL, RMND5A, RNASEH2B, RNASEL, RNF112, RNF144A, RNF169, RNF213, RNF214, RNF220, RNF24, RNF40,
RNH1, RNPEP, RPAP2, RPL11, RPL14, RPL18, RPL19, RPL36, RPL38, RPL4, RPL7A, RPL8, RPLP0, RPLP0P6, RPLP2, RPP25L, RPRD2, RPS13, RPS15, RPS16, RPS2, RPS21, RPS24, RPS5, RPS6KA2,
RPS7, RPS8, RPSA, RPSA2, RPUSD3, RPUSD4, RSBN1L, RSL24D1, RSRC1, RTL6, RTN4IP1, RUFY1, RUNX1T1, S100A10, S100A3, S100A6, S1PR1, SAFB, SAFB2, SALL1, SAMD11, SAMD14, SAMD15, SAMM50, SASH1,
SAV1, SAXO6, SBF2, SBSN, SCARA3, SCCPDH, SCD, SCMH1, SCN1B, SCRN2, SCYL3, SDHAF4, SDHD, SDSL, SEC22C, SECISBP2, SELPLG, SEMA3F, SEMA4B, SEMA6C, SENP1, SENP6, SENP7, SEPHS1, SEPSECS,
SEPTIN9, SERP2, SERPINB1, SERPINB6, SESN3, SETD1B, SETD5, SETDB1, SF3B5, SFMBT2, SFRP2, SGF29, SH3BP1, SH3BP2, SH3KBP1, SHLD1, SHMT2, SIGIRR, SIK3, SIM1, SIN3A, SIPA1L2, SIX1, SIX4, SKAP2,
SKIDA1, SLC12A2, SLC16A7, SLC17A9, SLC1A3, SLC24A1, SLC25A34, SLC27A3, SLC29A2, SLC38A6, SLC39A10, SLC43A2, SLC43A3, SLC47A1, SLC47A2, SLC49A3, SLC6A15, SLC7A8, SLK, SLTM, SLX4IP, SMAD1, SMAD2, SMAD4, SMAD6,
SMAP1, SMAP2, SMARCAL1, SMARCC2, SMARCD2, SMC3, SMCR8, SMDT1, SMG1, SMIM10L1, SMIM20, SMO, SMU1, SNAI2, SNAP29, SNAP47, SNAPC2, SNCG, SNED1, SNN, SNRNP200, SNRNP35, SNRPA, SNRPD2, SNTA1,
SNUPN, SNW1, SNX1, SNX14, SNX2, SNX21, SORBS3, SORCS2, SOX12, SOX13, SP1, SP3, SPAG16, SPATA13, SPATA7, SPATC1L, SPEF2, SPG11, SPIN1, SPSB2, SPTAN1, SPTLC3, SRBD1, SREBF1, SREBF2,
SRGAP2, SSBP3, SSRP1, ST7, STAG1, STAG2, STAP2, STARD9, STAT6, STEAP3, STIM2, STK16, STK32B, STK32C, STK40, STMN2, STMN3, STMP1, STOML2, STRBP, STRN, STX18, STX4, STX5, STX8,
STXBP5, SUCLG1, SUCLG2, SUMF2, SUMO2, SUN1, SUOX, SUPT16H, SURF2, SUSD3, SVBP, SWAP70, SYMPK, SYNE2, SYNE3, SYT7, TAB1, TACC2, TACO1, TADA3, TAF1, TAF1B, TAF1L, TAF2, TAF3,
TAF4, TAF5, TAF8, TAF9B, TAFA5, TAMALIN, TARS2, TARS3, TATDN1, TBC1D5, TBC1D8, TBCC, TBL1X, TBL1Y, TBX15, TBX18, TBX3, TBX4, TBX5, TCEAL7, TCEANC2, TCF12, TCF4, TCF7, TCHP,
TCTN2, TDP2, TDRD3, TENM3, TENT5B, TET2, TEX36, TFAP4, TFCP2, TFE3, TGFBR3, THADA, THAP11, THAP12, THAP3, THAP7, THG1L, THNSL1, THNSL2, THOC1, THOC5, THOC6, THRB, THYN1, TIAM2,
TIMM44, TIMP4, TINF2, TKT, TLR6, TMCO4, TMCO6, TMEM101, TMEM119, TMEM120A, TMEM143, TMEM14B, TMEM14C, TMEM14DP, TMEM14EP, TMEM154, TMEM18, TMEM204, TMEM218, TMEM39B, TMEM53, TMEM64, TMEM94, TMOD3, TMTC4,
TMX4, TNFAIP6, TNFRSF14, TNFRSF19, TNFRSF1A, TNFRSF1B, TNFSF13, TNK1, TNNT1, TNPO3, TNS2, TOMT, TOP1MT, TOP2B, TOX, TOX2, TOX4, TP53, TP53BP1, TPCN2, TPP2, TRAF1, TRAF3IP2, TRAM1L1, TRHDE,
TRIAP1, TRIM2, TRIM25, TRIM44, TRIM45, TRIM59, TRIM69, TRIP11, TRMT10A, TRMT10B, TRMT1L, TRMT5, TRNAU1AP, TRPV2, TRRAP, TSC1, TSEN15, TSHZ1, TSHZ2, TSKS, TSPAN14, TSPYL5, TTC27, TTC32, TTC39B,
TTC5, TTF1, TTLL5, TUBGCP4, TUFM, TULP3, TUSC1, TUT1, TUT4, TWIST1, TXLNG, TXN, TXN2, TXNDC16, TXNL1, TYMP, TYSND1, TYW1, TYW1B, UBALD2, UBE2D3, UBE2E3, UBE3B, UBE4A, UBE4B,
UBL4B, UBL7, UBN1, UBTD2, UBTF, UBXN1, UBXN11, UBXN2A, UBXN7, UCK1, UFL1, UHRF2, ULBP1, ULBP2, ULBP3, UNC45A, UNC5B, UNK, URM1, USE1, USF3, USP19, USP21, USP28, USP3,
USP33, USP35, USP4, USP40, USP54, USP8, UTP20, UXT, VAC14, VAPA, VASH1, VASN, VEZF1, VIM, VIRMA, VIT, VPS11, VPS16, VPS28, VPS33A, VPS35L, VPS4B, VPS51, VPS72, VSIG10,
VWA1, VWA5A, WARS1, WARS2, WASF2, WASH2P, WASH3P, WASH4P, WASH6P, WASHC1, WASHC2A, WASHC2C, WASHC3, WASHC5, WDFY3, WDR27, WDR35, WDR54, WDR7, WDR70, WDR74, WDR81, WDR91, WDSUB1, WEE1,
WIPF1, WRN, WWC1, XAB2, XPC, XPNPEP2, XPNPEP3, XPO7, XRCC1, XRN1, YBEY, YJU2, YPEL4, ZBED5, ZBTB17, ZC2HC1A, ZC3H13, ZC3H3, ZCCHC14, ZCCHC24, ZCCHC8, ZCRB1, ZDHHC6, ZEB2, ZFAND2B,
ZFHX4, ZFP36L1, ZFP41, ZFP64, ZFX, ZFYVE19, ZFYVE26, ZFYVE28, ZMAT2, ZMIZ1, ZMYM3, ZMYND11, ZNF184, ZNF185, ZNF217, ZNF22, ZNF236, ZNF268, ZNF287, ZNF318, ZNF326, ZNF334, ZNF362, ZNF385A, ZNF395,
ZNF397, ZNF423, ZNF438, ZNF446, ZNF484, ZNF486, ZNF496, ZNF503, ZNF506, ZNF511, ZNF518A, ZNF518B, ZNF521, ZNF532, ZNF557, ZNF558, ZNF598, ZNF608, ZNF609, ZNF618, ZNF664, ZNF679, ZNF706, ZNF722, ZNF735,
ZNF740, ZNF76, ZNF764, ZNF768, ZSCAN26, ZSCAN29, ZSCAN30, ZSWIM1
